LUMENAL SIDE OF ENDOPLASMIC RETICULUM MEMBRANE
Homo sapiens, Enrichr library COMPARTMENTS Curated 2025

Set type: proteins located in a subcellular compartment
Resource: https://compartments.jensenlab.org/Search

Genes (31):
- ALG10B (ALG10 alpha-1,2-glucosyltransferase B)
- ALG12 (ALG12 alpha-1,6-mannosyltransferase)
- ALG3 (ALG3 alpha-1,3- mannosyltransferase)
- ALG6 (ALG6 alpha-1,3-glucosyltransferase)
- ALG8 (ALG8 alpha-1,3-glucosyltransferase)
- ALG9 (ALG9 alpha-1,2-mannosyltransferase)
- BCAP31 (B cell receptor associated protein 31)
- CALR (calreticulin)
- CANX (calnexin)
- CD74 (CD74 molecule)
- HLA-A (major histocompatibility complex, class I, A)
- HLA-B (major histocompatibility complex, class I, B)
- HLA-C (major histocompatibility complex, class I, C)
- HLA-DPA1 (major histocompatibility complex, class II, DP alpha 1)
- HLA-DQA1 (major histocompatibility complex, class II, DQ alpha 1)
- HLA-DQA2 (major histocompatibility complex, class II, DQ alpha 2)
- HLA-DQB2 (major histocompatibility complex, class II, DQ beta 2)
- HLA-DRA (major histocompatibility complex, class II, DR alpha)
- HLA-DRB1 (major histocompatibility complex, class II, DR beta 1)
- HLA-DRB3 (major histocompatibility complex, class II, DR beta 3)
- HLA-DRB5 (major histocompatibility complex, class II, DR beta 5)
- HLA-E (major histocompatibility complex, class I, E)
- HLA-F (major histocompatibility complex, class I, F)
- HLA-G (major histocompatibility complex, class I, G)
- HM13 (histocompatibility minor 13)
- PRKD2 (protein kinase D2)
- SPPL2A (signal peptide peptidase like 2A)
- SPPL2B (signal peptide peptidase like 2B)
- SPPL2C (signal peptide peptidase like 2C)
- SPPL3 (signal peptide peptidase like 3)
- TAPBP (TAP binding protein)
